Organism: Saccharomyces cerevisiae
Source: YeastEnrichr library GO Cellular Component 2018
Set type: genes annotated to a Gene Ontology cellular component

Genes (15):
SMD1, PRP28, SMB1, SMD2, DIB1, SMD3, AAR2, SMX3, SNU114, BRR2, SMX2, LIN1, SME1, PRP18, PRP8

Set: U5 snRNP (GO:0005682)
